Organism: Mus musculus
Source: miEAA, GO Annotations indirect mature

microRNAs (11):
mmu-miR-126a-5p, mmu-miR-17-5p, mmu-miR-1912-3p, mmu-miR-210-3p, mmu-miR-344d-3p, mmu-miR-344e-3p, mmu-miR-410-3p, mmu-miR-425-5p, mmu-miR-669a-3-3p, mmu-miR-669a-3p, mmu-miR-669o-3p

microRNA set: digestive tract mesoderm development (GO:0007502)
